Organism: Rattus norvegicus
Source: Alliance of Genome Resources disease annotations
Evidence codes: IEA electronic annotation

Associated genes (1):
- Notch3 (notch receptor 3): implicated via orthology, IEA based on NOTCH3 (Hsa)

Disease: autosomal recessive cerebral arteriopathy with subcortical infarcts and leukoencephalopathy 1
A CADASIL characterized by the onset of neurologic symptoms in infancy or early childhood that has material basis in homozygous or compound heterozygous mutations in the NOTCH3 gene on chromosome 19p13.
Identifier: DOID:0061227
Synonyms: CARASIL1
Parent terms: is a autosomal recessive disease; is a CADASIL; is a cerebral infarction; is a Leukoencephalopathies
